Organism: Homo sapiens
Source: Harmonizome dataset HMDB Metabolites of Enzymes
Set type: metabolite
Association: protein-metabolite associations by manual literature curation
Measurement: association by literature curation

Genes (34):
PLB1, APOA1, MOGAT1, APOB, CPT1B, MOGAT3, SLC27A1, DGAT1, APOA4, P4HB, CPT2, MGLL, LIPF, LIPG, PNPLA4, CEL, LIPA, PNPLA3, PNLIPRP1, DGAT2, APOA5, PNLIP, MTTP, CES1, CD36,
CPT1A, CETP, MOGAT2, APOE, APOC3, LPL, LIPE, LIPC, PNLIPRP2

Gene set: TG(20:1(11Z)/20:1(11Z)/20:4(8Z,11Z,14Z,17Z))
Link: http://www.hmdb.ca/metabolites/HMDB50523
